Organism: Homo sapiens
Source: Gene Ontology annotations
Aspect: biological process
Evidence codes: IEA electronic annotation; ISS sequence or structural similarity

Genes annotated directly (1):
- SMO (smoothened, frizzled class receptor): involved in, ISS; IEA

GO term: ventral midline determination
The regionalization process in which the area where the ventral midline will form is specified.
Identifier: GO:0007371
Parent terms: is a regionalization; part of ventral midline development
